# LRRC59

Organism: Homo sapiens
Source: miEAA, NPInter mature

microRNAs (6):
- hsa-miR-331-3p
- hsa-miR-10b-3p
- hsa-miR-106b-3p
- hsa-miR-205-5p
- hsa-miR-31-5p
- hsa-miR-155-3p
